# Glycine and Serine Metabolism

Organism: Mus musculus
Source: SMPDB, Enrichment Map gene sets
Note: members projected from human orthologs

Genes (24):
Gcat Psat1 Dmgdh Amt Gldc Sardh Dld Shmt1 Maoa Aldh2 Gamt Cth Gatm Alas1 Shmt2 Sds Phgdh Srr Agxt Sars1 Gars1 Gnmt Psph Glyctk

Identifier: SMP0000004
